Hiv Disease Progression
Homo sapiens, Harmonizome dataset DisGeNET Gene-Disease Associations

disease cluster belonging to disease group infection (Genetic Association Database)

Link: https://www.disgenet.org/browser/0/1/0/C1141957
Set type: disease
Association: gene-disease associations curated from genetic association studies
Measurement: genetic association by data aggregation from genome-wide association and other genetic association studies

Genes (51):
SLC2A1, KIR2DS1, CD38, CCR2, CYP1A2, HLA-C, IL17A, IFNL3, CXCL10, IL10, HLA-B, CXCL13, EIF3D, BST2, TNF, CX3CR1, VDR, CCL5, CXCL12, ACTG1, IL6, POLR1H, ICAM1, APOE, CXCL11,
CCR6, APOBEC3G, CXCR4, IFNG, APOBEC3F, IL7R, KIR3DL1, ITIH4, ARTN, KLRC2, GEM, AGRP, CYP2B6, HLA-DQB1, CXCR1, KIR3DS1, S100B, MBL2, KIR3DL2, TLR7, KIR2DS4, IRF1, KLRC1, CCR5, FCRL4,
RNF39
